Organism: Gallus gallus
Source: Gene Ontology annotations
Aspect: biological process
Evidence codes: IBA biological aspect of ancestor; IEA electronic annotation

Genes annotated directly (2):
- EXOSC10 (exosome component 10): involved in, IEA
- XRN1 (5'-3' exoribonuclease 1): involved in, IEA

Genes annotated directly: involved in, IBA (5):
EXOSC6, EXOSC5, HNRNPM, EXOSC8, MYEF2

Further genes annotated to more specific terms (4):
- DIS3 (DIS3 homolog, exosome endoribonuclease and 3'-5' exoribonuclease)
- MAGOH (mago homolog, exon junction complex core component)
- SWT1 (SWT1, RNA endoribonuclease homolog)
- ZCCHC7 (zinc finger CCHC-type containing 7)

GO term: nuclear mRNA surveillance
A process that identifies and degrades defective or aberrant mRNAs within the nucleus.
Identifier: GO:0071028
Synonyms: nuclear aberrant mRNA catabolic process; nuclear mRNA quality control
Parent terms: is a nuclear-transcribed mRNA catabolic process; is a nuclear RNA surveillance
Child terms with annotated genes: nuclear mRNA surveillance of spliceosomal pre-mRNA splicing (1); nuclear mRNA surveillance of mRNA 3'-end processing (2); nuclear mRNA surveillance of mRNP export (1)
